# lincNMR (MAP3K9 divergent transcript)

Organism: Homo sapiens
Source: LncTarD

Positively regulated targets (4):
- TK1 (thymidine kinase 1): Hepatocellular carcinoma, cell proliferation(+);senescence(-); PMID 32587247
- RRM2 (ribonucleotide reductase regulatory subunit M2): Hepatocellular carcinoma, cell proliferation(+);senescence(-); PMID 32587247
- TYMS (thymidylate synthetase): Hepatocellular carcinoma, cell proliferation(+);senescence(-); PMID 32587247
- YBX1 (Y-box binding protein 1): Hepatocellular carcinoma, cell proliferation(+);cell survival(+); PMID 32587247
